GO term: histone H3 reader activity
Species: Sus scrofa
Database: Gene Ontology annotations
Description: A histone reader that specifically binds either to an unmodified histone H3 or a form modified by a post-translational modification on a specific residue. The most common PTMs on histones are methylation, acetylation and phosphorylation.
Identifier: GO:0140006
Parent terms: is a histone reader activity
Child terms with annotated genes: histone H3K27me3 reader activity (7); histone H3K9me2/3 reader activity (14); histone H3K4me3 reader activity (21); histone H3K36me3 reader activity (6); histone H3K14ac reader activity (4); histone H3K18cr reader activity (1); histone H3K9cr reader activity (1); histone H3K27cr reader activity (1); histone H3K18ac reader activity (2); histone H3K9ac reader activity (2); histone H3K4me1 reader activity (1); histone H3K23ac reader activity (1); histone H3K27ac reader activity (3); histone H3K56ac reader activity (1); histone H3K18ub reader activity (1); histone H3K23ub reader activity (1); histone H3K14ub reader activity (2)
Aspect: molecular function
Evidence codes: IEA electronic annotation

Genes annotated directly: enables, IEA (4):
- ZMYND8 (zinc finger MYND-type containing 8)
- UHRF1 (ubiquitin like with PHD and ring finger domains 1)
- FMR1 (Fragile X messenger ribonucleoprotein 1)
- TDRD3 (tudor domain containing 3)

Further genes annotated to more specific terms (50):
- POU5F1 (POU class 5 homeobox 1)
- HLTF (helicase like transcription factor)
- CBX1 (chromobox 1)
- BRD3 (bromodomain containing 3)
- CBX4 (chromobox 4)
- ING3 (inhibitor of growth family member 3)
- CDYL2 (chromodomain Y like 2)
- SUZ12 (SUZ12 polycomb repressive complex 2 subunit)
- MSH6 (mutS homolog 6)
- PHF2 (PHD finger protein 2)
- BRD4 (bromodomain containing 4)
- HDGFL2 (HDGF like 2)
- CBX2 (chromobox 2)
- RAG2 (recombination activating 2)
- DNMT1 (DNA methyltransferase 1)
- DPF2 (double PHD fingers 2)
- ING1 (inhibitor of growth family member 1)
- ING2 (inhibitor of growth family member 2)
- BRD7 (bromodomain containing 7)
- CHD5 (chromodomain helicase DNA binding protein 5)
- SPIN3 (spindlin family member 3)
- LRWD1 (leucine rich repeats and WD repeat domain containing 1)
- TAF7 (TATA-box binding protein associated factor 7)
- CDYL (chromodomain Y like)
- BRD2 (bromodomain containing 2)
- KMT2E (lysine methyltransferase 2E (inactive))
- MPHOSPH8 (M-phase phosphoprotein 8)
- PHF1 (PHD finger protein 1)
- ZCWPW2 (zinc finger CW-type and PWWP domain containing 2)
- SPIN1 (spindlin 1)
- MORC4 (MORC family CW-type zinc finger 4)
- ATRX (ATRX chromatin remodeler)
- ACRBP (acrosin binding protein)
- MTF2 (metal response element binding transcription factor 2)
- ING5 (inhibitor of growth family member 5)
- SPIN4 (spindlin family member 4)
- A0A480SS62
- MLLT3 (MLLT3 super elongation complex subunit)
- PHF8 (PHD finger protein 8)
- MORC3 (MORC family CW-type zinc finger 3)
- TRIM24 (tripartite motif containing 24)
- PHF19 (PHD finger protein 19)
- YEATS4 (YEATS domain containing 4)
- SUV39H2 (SUV39H2 histone lysine methyltransferase)
- TAF3 (TATA-box binding protein associated factor 3)
- SPIN2B (spindlin family member 2B)
- ZMYND11 (zinc finger MYND-type containing 11)
- ZCWPW1 (zinc finger CW-type and PWWP domain containing 1)
- TNRC18 (trinucleotide repeat containing 18)
- PHF13 (PHD finger protein 13)
